Organism: Mus musculus
Source: TFLink, small- and large-scale evidence

Targets (654):
1700003F12Rik, 1810049J17Rik, 4833439L19Rik, 4933409G03Rik, 5530401A14Rik, A630023A22Rik, Aaas, Abca4, Abcg2, Abhd18, Abi1, Acaca, Acadsb, Acly, Acot8, Acox1, Adipoq, Adnp, Afap1l2, Agbl5, Agl, Agtpbp1, Ahdc1, AI854703, Aim2,
Akap11, Akt2, Alcam, Alg12, Alg9, Anapc13, Angel1, Ankfy1, Ano1, Ano6, Ap1b1, Ap2a1, Apex2, Apoc2, Arap1, Arf1, Arf3, Arhgef1, Arhgef40, Arl15, Armc6, Arpp19, Asb15, Aspa, Asxl1,
Atad2, Atf2, Atf7, Atp1b1, Atp5f1c, Atp5pb, Atp6v0a1, Atp6v1f, Atpaf1, Atpsckmt, Atxn2, AW551984, Azi2, B4galnt2, Bap1, BB014433, Bbc3, Bcas1, Bend3, Bend4, Bod1l, Bpifb6, Brd2, Brd4, Btbd10,
Btbd2, Btf3l4, Cad, Calm1, Calm2, Calm3, Camk2d, Camsap1, Caprin1, Cars1, Cask, Cbx4, Ccdc62, Ccdc71, Ccdc92, Ccl17, Cct5, Cct7, Cct8, Cd86, Cda, Cdc25a, Cdc25c, Cdc45, Cdc5l,
Cdhr2, Cdk12, Cdk8, Cenpt, Cep63, Cetn3, Cfap161, Chrna9, Ciapin1, Cip2a, Cit, Clk1, Cln6, Cltc, Cma1, Cnih4, Cnksr3, Cnot3, Cnot8, Cnppd1, Cntln, Cntn2, Cntnap2, Cntnap3, Colq,
Commd1b, Copb2, Coq9, Corin, Coro1c, Cox11, Cpeb3, Cpne2, Cpsf1, Crebzf, Creld2, Cryba1, Csnk1a1, Csnk1g3, Cspp1, Ctdsp1, Ctnna1, Ctnnb1, Ctxn1, Cul5, Cul9, Cxcl17, Cyb5d1, Cyfip1, Dars1,
Dbr1, Dcaf6, Ddhd2, Ddx20, Ddx23, Ddx60, Dennd2c, Denr, Depdc1a, Depdc5, Dglucy, Dhcr7, Dhx29, Diaph2, Dis3, Dlec1, Dlgap2, Dnaja1, Dnajb4, Dnajb7, Dnajc27, Dnajc9, Dock3, Dpf2, Dram1,
Drc11, Dusp2, Dusp26, Dynll1, Dzip3, Ecd, Ecm1, Edrf1, Egfl7, Ei24, Eif3h, Eif3m, Eif4a3, Eif5, Emc6, Emid1, Ercc6l2, Erh, Eri3, Ermap, Etv4, Exo5, Exosc10, Fabp7, Fadd,
Fam110b, Fam120a, Fam228b, Fam234a, Fam76a, Fancf, Fas, Fbxl2, Fbxw22, Fgf2, Fgfr1, Fgfr1op2, Fkbp5, Fnip2, Focad, Fosl2, Foxa2, Foxa3, Frmd4a, Fubp1, Gas2, Gas2l1, Gdi2, Git2, Glce,
Glmn, Glra3, Gm20532, Gm26920, Gm28047, Gm29427, Golm2, Gpatch3, Gpcpd1, Gpr119, Gpr165, Gpr4, Grk4, Gstm1, Gstt1, Gtf2b, Gtf2h4, H2-M2, H2bc12, H4c1, Hand1, Haspin, Hc, Hccs, Hira,
Hirip3, Hk1, Hmgcr, Hnrnph3, Hnrnpk, Hoxb3, Hsbp1, Hspa1b, Hspa4, Huwe1, Hyal1, Idh3g, Ifi30, Ift57, Igfn1, Ikzf5, Il5, Ino80, Ino80e, Inpp4a, Ints13, Ints14, Iqce, Iqcf3, Irag1,
Ireb2, Irx2, Irx5, Jade1, Kansl1, Katnal1, Kazald1, Kcnj15, Kdelr3, Kdm1a, Kif15, Kif24, Kif2b, Kin, Klhdc2, Klhdc8b, Klk5, Kmt2b, Kmt2d, Kmt5b, Kntc1, Kpna3, Krtap3-2, L1td1, L3mbtl1,
Lamp1, Lamtor3, Lce3c, Ldlrad2, Lhfpl6, Lman2l, Lpin2, Lrp5, Lrrc27, Lrrc3, Lrsam1, Lsm14a, Lsm3, Lsm8, Luc7l2, M1ap, Mad1l1, Madd, Map2k5, Map3k7, Map4k4, Mapk14, Mapk6, Mapk8ip3, Mast4,
Matr3, Mau2, Mbtd1, Mcph1, Mcrip1, Mcts2, Mdga1, Mdga2, Mdh2, Med22, Megf6, Meig1, Mgam, Mia2, Micos10, Micu2, Mief1, Mindy1, Mink1, Mkx, Mmd, Mms22l, Mob1a, Mpc2, Mpp3,
Mre11a, Mroh4, Mroh5, Mrpl38, Mrpl40, Mrpl57, Mtf2, Mtmr3, Mtrex, Mybbp1a, Mycbp2, Mycn, Myef2, Myo1b, Myo7a, Naa30, Naa35, Naa38, Ncoa4, Ndufa7, Nenf, Nfatc2, Nipsnap3a, Nlrp3, Nlrx1,
Nmrk1, Noa1, Nol9, Nop14, Nr3c2, Nr5a1, Nr6a1, Nsun3, Nubp2, Nudt1, Nudt19, Nudt2, Nuf2, Nup214, Nup54, Nvl, Nxpe4, Odf2, Ofd1, Opcml, Or10al3, Or1n1b, Or5ac16, Or6d12, Or8b12,
Paqr6, Parp4, Pbld1, Pbld2, Pde4a, Pdia5, Pfkfb2, Pfn4, Pgpep1l, Phf12, Phf19, Phlda3, Phlpp1, Pign, Plcb1, Plcd3, Pld3, Plekha7, Pls1, Polr1c, Polr2b, Polr2e, Polr2l, Ppfibp1, Ppid,
Ppip5k1, Ppp1cc, Ppp1r16a, Ppp1r16b, Ppp1r3f, Ppp4r3b, Ppp5c, Pradc1, Prdm4, Prdx1, Prdx3, Prkab2, Prkcsh, Prpf39, Psd3, Psg25, Psmb2, Psmd5, Ptpn4, Ptprd, Ptprk, Puf60, Pum3, Qrich1, Rab3b,
Ralgds, Ramac, Rangap1, Rap2a, Rasl10b, Rassf8, Rbm15, Rbm26, Rbm39, Rc3h2, Relch, Repin1, Rfesd, Rfk, Rfx1, Rfx7, Rgs18, Rhbdf1, Ribc2, Rictor, Ripk2, Rmi1, Rnf4, Rnf8, Rnpc3,
Rpe, Rpl10a, Rpl12, Rpl26, Rpl27, Rpl7a, Rplp1, Rps14, Rps15a, Rps19, Rps28, Rps3a1, Rps7, Rraga, Rrp1b, Rsph10b, Rtkn, Rtraf, Sardh, Scamp5, Sec16a, Sec23ip, Sema3f, Senp2, Septin7,
Serpinc1, Sertad2, Setx, Sgcb, Sgk2, Sh3bgrl2, Shfl, Shmt1, Sidt2, Sirt6, Ska3, Slamf9, Slc12a9, Slc15a4, Slc1a2, Slc1a7, Slc22a12, Slc25a18, Slc25a20, Slc25a4, Slc2a3, Slc35b4, Slc39a9, Slc4a2, Slc66a1,
Smarcc1, Smc1b, Smdt1, Smg5, Smg9, Smim22, Smtn, Sned1, Snf8, Snx1, Sorbs2, Spaca7b, Spag16, Spata2, Spdl1, Spsb3, Srcap, Srebf1, Srpk2, Ss18l2, Ssbp1, Ssmem1, Ssr4, St6galnac6, Stard3nl,
Stard9, Stau2, Stk11ip, Stxbp4, Styk1, Styxl1, Sugp1, Sugp2, Supt5, Suv39h1, Sympk, Syt12, Tacc3, Tada3, Tardbp, Tas1r1, Tasor, Tasor2, Tcf3, Tef, Thap12, Thap2, Thap7, Thrap3, Thsd7b,
Tipin, Tktl1, Tln1, Tmcc2, Tmco1, Tmem129, Tmem169, Tmem200b, Tmem209, Tmem25, Tmem74, Tns3, Tomt, Tpm2, Trappc2, Trav7-6, Trbv1, Trim28, Trim35, Trp53i13, Trpm8, Trpv3, Tsc22d4, Tshz3, Tspan11,
Tspan4, Tspyl1, Ttc14, Ttf2, Ttn, Txndc12, Tyw5, Uap1, Uba6, Ube2d3, Ube2f, Ubr1, Ubr3, Ufd1, Uhrf2, Uqcc6, Urb2, Usp48, Usp50, Vezt, Vps13d, Vps4b, Vstm4, Vtn, Wdr11,
Wdr6, Wdr77, Wif1, Wrap53, Xndc1, Xntrpc, Xpc, Xpot, Yipf3, Zbtb40, Zdhhc24, Zfand4, Zfc3h1, Zfp185, Zfp217, Zfp24, Zfp286, Zfp414, Zfp422, Zfp566, Zfp661, Zfp664, Zfp696, Zfp750, Zfpm1,
Zkscan17, Zkscan2, Zmynd8, Zzz3

Transcription factor: Prdm9 (PR domain containing 9)
